Phenotype: resistance to chemicals: decreased (phleomycin D1)
Species: Candida albicans SC5314
Database: Candida Genome Database phenotype annotations
Parent terms: is a resistance to chemicals: decreased

Genes whose perturbation gives this phenotype (1):
- SOD6 (Sod6p): null, homozygous diploid, classical genetics PMID:42319782
